AOB, outer plexiform layer
Mus musculus (genes given as human orthologs), Harmonizome dataset Allen Brain Atlas Adult Mouse Brain Tissue Gene Expression Profiles

Set type: tissue
Association: gene-tissue associations by differential expression of gene across tissues
Measurement: gene expression by in situ hybridization

High expression (1352):
SARNP, DCLK2, WIZ, TOP2B, SYMPK, PCDHB8, ZEB1, TEX35, TEPSIN, KIF2A, INTS14, HNRNPH1, VSIG2, NUP107, IL1RN, ART1, DESI1, ALX4, WDR20, HEATR5B, CDS1, DENND5B, SYVN1, MAN2C1, RAC2,
STX1B, SLC35G6, NDNF, CNNM4, CHD3, ANO6, ZDHHC24, RAP2A, H2BC4, H1-3, RUSC1, CIAO2A, EYA3, GCDH, TRIM44, HUS1, GNG4, CDK13, METTL2A, RRAGD, CPA6, BPTF, USF2, SMARCAD1, NPHP1,
SCGN, ARF5, CAPN6, QRFP, CLCN7, ZMIZ2, TET1, CIC, GPRC5B, FGF12, DNMT1, GTF2A1, NAA25, BRMS1, CEP170, ABR, SLC12A6, CAMK1, SYNGAP1, CACNB3, C11orf96, NCAPG2, FOXN4, RFC2, B9D2,
MS4A13, CLCN1, GMEB2, TMCO6, TAFA3, ZKSCAN3, ACIN1, SMC3, RASA1, SERINC5, SPATA32, APC, TTYH3, SP2, ZNF335, MEIS2, AFG2A, SLC9A9, MALT1, CYP8B1, TBX21, ATXN3, STOX2, KCNH5, PCDHA10,
FASTKD3, SAFB2, SLF2, USP6NL, PLP2, SLC12A9, ADRA1A, ZNF512B, ANKRD23, PDLIM7, IGSF3, TSHZ1, SH3BP4, KDM6B, TGM6, HTR7, ZNF287, PCDHGA9, RUNX1T1, KCNV1, CCDC57, CDIN1, ZNRF1, SYNPR, SEMA3A,
GALNTL6, HOXC8, YTHDC1, BATF2, NEIL1, C1QTNF12, MSL1, PTP4A1, NEU4, CTBS, HACD2, EML5, DNAL4, SLFN12L, VPS37B, TNFAIP8, RAB11FIP4, RADIL, ABHD13, JAK2, RASA2, DSC1, KCNK5, CACNA1D, ENDOV,
RBM44, COL23A1, KMT2C, AMIGO1, NFXL1, TTPAL, SOX4, MYBPHL, PRIMPOL, GRIP2, FAM171B, EVI5, GHDC, MGA, TEX38, SNAI3, GRAMD2A, OTOP1, CELF2, ZNF266, EID2B, MED26, PCDHGA10, RC3H1, ARHGEF11,
ARID1A, GAREM1, PRP4K, HDAC5, KCNB2, REV1, ZFTA, LRFN3, OR10V1, INHBA, PCDHA4, PHF21A, TAB1, CCDC12, ITGA1, PROKR2, SIPA1L1, MKNK2, CCSAP, CRX, CMKLR1, SH3TC1, CNTNAP3, DSCAML1, MNT,
MYO1G, ZFAT, LAS1L, FAF2, ZNF799, SIM2, LPCAT1, RAB8A, ITGAV, ANKLE2, PIRT, EOMES, CDK12, HMGN1, NAV1, BRCC3, KDM3A, TPH1, ZNF583, RB1, CSDC2, CSNK1A1, NUP93, HSF1, CPA2,
CETN1, YPEL4, IREB2, ACTL7A, IFT27, INSYN2A, CAMSAP3, TSLIG3B, H2AC4, CLCN3, CASK, PLPPR5, ZNF469, BCLAF3, ACKR2, C8A, HAT1, VWDE, CLVS1, CACNA1E, UBD, ALG8, ZDHHC19, SFI1, TCF23,
MAP6D1, KLHL3, PTPRK, SIAH1, PPP3CC, PRMT2IP, NFATC1, HS1BP3, ZNF608, ZP1, KANK3, CDHR1, PCBP3, NUP133, SKIC3, KIF2B, KLF3, ARHGEF17, BEND7, HPSE, SMARCE1, CSN3, GRB2, RBM15, PHRF1,
C2CD5, GRM8, CPNE4, CCDC88A, ADAMTS19, SMIM7, MXD3, NUP214, TMEM253, TNFRSF19, ZNF202, NRROS, SLC22A16, PCDHB5, UBE2D3, IPO13, TSPOAP1, MCL1, MYCBP, GRIA2, ADAMTS7, LRRC30, PEX26, H2AC25, BTAF1,
CTBP2, PROP1, MAB21L3, FOS, KCND1, EPC1, PANX1, PACSIN2, RBM20, CACNA1C, DPP6, SLFN5, LYPLAL1, FXN, CPNE6, UFL1, KCNF1, PPP1R16B, ZEB2, ABCA12, MAP3K1, LATS1, PPEF1, DLG2, SP8,
PLCG1, CAMK2B, QKI, CIMAP1C, TBC1D21, SOX9, TRIM33, NRIP3, CABP2, CACNA1H, STXBP6, TJP1, AKAP8L, SLC25A19, MACROD2, SEC14L1, YBX1, TMEM181, UBALD1, UBE2E2, SCAP, RGL1, ACVR2B, LGR6, ZDHHC13,
ZNF503, RASSF8, TADA3, INCENP, ATP6V1G3, LHX9, NOP14, FDXACB1, PRRC2C, TMEM39B, GPSM1, RASA3, PLEKHA5, TERB2, LRRC2, SNW1, ZNF32, FILIP1L, MDH1B, TAS2R31, ZC3H7B, CD200R1L, TNKS2, NPAS4, FAM20C,
PCDHGA11, TIAL1, PRR16, ZNF146, ZBTB41, ZNF704, MPP2, ZSWIM9, IL20RB, LAMA3, PTPRO, DUSP9, MED13L, ROBO2, CRMP1, UBE2E3, ADCY8, STEAP3, ERVFRD-1, INTS10, LLPH, CBY1, HIVEP2, CIB1, RHOQ,
NCF4, CNPPD1, PPP4R2, PPFIBP1, SLC2A12, ZFP36L2, ZFP1, SOBP, NPFFR2, HMCN1, IFT140, HSPA12B, SBF2, PLEKHH2, GAD1, NAT10, SYNGR4, ACSM4, OSBP, FAM184A, KRT75, MCMDC2, TMEM91, TLNRD1, RNF41,
SKA2, KIF26A, NMB, PCDHGA5, ZBTB7C, PIWIL2, MED13, PTPRN, FMN2, IST1, PSRC1, CACNG5, ASAP2, PITPNM3, STK38L, OPCML, CD22, RMP64, SRRM4, DCAKD, H2BC17, LTBR, DACT1, LRRC55, GABRA5,
ISOC1, VAV2, CEP20, CNN3, DUSP14, KDELR2, PCDHA9, DPP10, SIAH2, TSGA10, TCF12, ZBTB5, TNFRSF8, GLI1, DOT1L, UMOD, PPM1J, ZNF516, HEYL, TMC2, OR2V2, SNTG2, CHST14, PPP1R26, OR11A1,
FERD3L, GCNT1, COX7A1, SYT10, PRSS27, SULT1B1, PBX3, RNF7, BBS5, MORN4, PYCR1, UBQLN3, GRB14, METTL27, SFPQ, CLCA2, BUB1B, SOST, BAMBI, NET1, USP27X, UGGT2, WDR19, RAD17, ATAD2,
SLCO5A1, UHRF2, PRDM1, CYP1A2, KRT36, PAX2, SMAP1, OVCH2, NFATC2, DRC7, TTC8, GKN2, ATP4B, NAALADL1, UBALD2, GLYCTK, SHISA7, ADAMTS5, ZDHHC17, DLL1, SETDB2, ANKRD42, ARHGAP6, XRN1, TP73,
RIOX1, FPR2, BMP10, TPR, COMMD10, HOXC13, TET2, PPP1R18, PIK3CB, RTL1, STK10, MTO1, ABL2, PRCP, OVCA2, TCHP, MAPKAPK5, RINT1, SSPN, FEZ1, PLEKHA1, IL36B, RAD51C, METAP1D, NAALADL2,
NTN3, ADAM33, SCGB3A2, MS4A2, SOX12, ZNF3, LGSN, NEK8, RLF, PSCA, TNNC1, IFITM5, LCOR, LRRC7, RAPGEF6, ZNF205, ARX, PCDHGA1, LMNB2, TXNDC16, TMEM151A, CDC42SE1, GNRH1, KCNK6, BMP2K,
MXD4, ZC3H11A, GALC, MGME1, ENTPD8, TBL1X, INO80, CEP89, TP63, SEC22A, BBIP1, CARNMT1, CEACAM19, NOL4L, OIP5, HIRA, PHF6, MYF6, LRRC4C, ZAR1, CLDN4, PLEKHA2, BLOC1S3, RAB8B, C11orf24,
ZNF775, SAG, DCX, IKBKG, EFCAB5, BCL2L13, UQCRQ, OR4D6, RNF223, ATP12A, SNX24, CDC42EP3, FGF4, RPTOR, NKAIN1, DMAC1, NECTIN1, PEX11A, SLC38A9, TRDN, LIN7C, NUBPL, CDKN2A, CR2, BRD2,
LOC100506944, CSE1L, SOX30, INTS2, ADAM21, PTGR1, URM1, RTBDN, RTP1, PPM1E, ZBTB12, GAPT, CHRNG, PHKA1, YIPF1, VPS9D1, GDPD5, PLEK, GDPD4, TCP11L2, GARIN5B, DNM1, PELP1, SLC37A1, PPIL4,
ARFGEF1, RNF169, CCDC169, ITGB8, SARM1, USP12, COL24A1, CPSF4, PCLO, MAPKAPK3, SIRT4, SMYD1, SEMA6C, EXTL1, TSPEAR, CHST4, DUS3L, RNF216, SMARCD1, POLD3, AJAP1, B4GALT2, DLGAP4, AFP, DPPA2,
CPM, LYST, STKLD1, CDCA8, GNGT1, TREM1, OTOP2, PHC2, FAM219B, STAT5B, PLIN1, ELF3, PSME2, KLF11, NPC1L1, NKAP, ACVR1, FURIN, OXSM, PLCB2, ZC4H2, MARK3, NFAT5, CENPE, GNGT2,
RSAD1, TEX264, HOXA10, ADGRE1, SLX9, KAT6A, ANAPC11, PTDSS2, KYAT1, RNF212, UBE2W, TYROBP, AEBP2, MSL2, SERTAD4, SMARCA4, C6orf120, TXLNB, CARMIL1, ELFN1, CXorf66, SHKBP1, LCA5, ZNF827, LRP2,
ARL2BP, DISP3, CNIH4, FCER1A, SLC12A1, AIMP1, ZKSCAN5, DLX1, GAPVD1, FST, GMIP, GLIPR2, IQCC, SEC14L2, ATP11C, LRCH4, ZNF445, IRF2BPL, ERI1, SELP, CALB2, ITGAL, BTBD7, SLC22A14, KIAA0513,
ZWILCH, NEK9, SLC43A3, ABT1, ZBTB43, LGR5, TAF15, TNIP3, NGRN, POGK, POLG, SALL1, TEX44, VAMP3, LRCH2, PPIC, PPP1R3C, BICDL2, PCED1A, TBX19, KCTD20, GNAI1, A4GNT, NBEAL2, TRMT1L,
FCHSD1, TNF, FBXO43, NR4A1, CYP27B1, CBLL1, CTDSP1, ATRX, DNAH11, HNRNPA2B1, TSLIG3A, PAX6, BTG2, NUMA1, DCLRE1C, TLL2, RHPN2, BPIFA2, BARD1, EHMT1, TCAF1, TWNK, OOSP2, PTGES, FRZB,
BICRA, NOB1, IPO7, TRAFD1, TNPO1, IFFO1, KCNH3, UQCC4, ZSCAN12, PCDHGB4, KLHL30, NANOS1, A3GALT2, PCDHGA4, ADGRB1, SEC14L3, CD37, AGBL2, PPFIA1, TRAF4, SESTD1, RAB23, C11orf52, TRIM6, CENPB,
SP3, PALM, MAMDC2, CASP3, EDNRB, JMJD6, MAP2K1, DPP4, SMAD9, DMGDH, PCDHGA8, C1QTNF4, TCOF1, C5orf47, SLPI, PI16, ZMYM1, ATN1, DNAJB5, KIAA0753, INTS6, HCN3, MAPKBP1, CYP4F2, DHRS3,
KHDRBS1, LPAR6, GADD45A, KCNJ3, OR8D4, C16orf46, KRT71, PSMB9, CXADR, ZNF668, CCDC191, VIPR2, IFT74, ADAMTSL1, ERAS, IL1B, CTCF, ETV4, INPPL1, FABP1, GID4, PKN2, PKHD1L1, IKZF4, LCN8,
PM20D1, RGR, SPMIP5, OPA3, FCGR1A, KY, TRADD, CIMIP6, MED23, APOLD1, FCRLA, PRDM4, EPHA3, SYT17, BMPR1A, NEUROD2, RAB32, LIPH, CLIC1, DCAF17, CHRNA3, TCFL5, DMRTA1, C3orf18, PIAS2,
LALBA, TRPM7, UBA7, HDAC9, HOXB5, CNRIP1, CDCP1, LILRB3, SPMIP10, EHHADH, CHODL, ENPP1, TMEM236, DPEP2, SORCS3, SLC7A8, IGLON5, GPR174, TMEM71, NCOA5, PLCE1, SNAPC2, CDK2AP2, KPNB1, TRMU,
SPATA46, FASTKD2, SLC25A53, FER1L5, GPRIN1, PAN3, SEBOX, ARG2, UGT2A1, GPR61, C1orf185, ALG10, H2AC15, OTX1, IL6, DHX40, RASA4, SPMIP8, CPSF1, IGFBP5, MAIP1, SPTBN4, ZNF22, EFNA4, TLR2,
MYOG, PLEKHM3, HOXA3, ARHGAP33, SLCO4C1, E2F8, ZDHHC18, NR6A1, ASIC1, MAP4K1, SAXO1, DUOXA2, INSM1, XYLB, FNDC7, NUMB, ZBTB44, DHX32, RRM2B, TANC2, HEY2, SLC17A5, SYT6, MAB21L4, ARGLU1,
RSPH6A, WDFY1, RHBDL3, MED20, RAPGEFL1, SCUBE1, MAP10, PIM1, RETREG3, SRSF2, MMP20, GP6, DDX20, NDUFAF8, KIRREL2, GPR141, FABP6, PHF3, USP43, DOCK5, CNOT3, ZNF787, TMEM234, OR52B2, SIK2,
MAZ, GATA5, KRT39, MEIOB, MED22, TAS2R13, JDP2, TBX4, NOTCH2, LOC728763, ZNF292, SLC6A17, TENT4B, PHF2, GPR139, GP1BA, EHBP1, IL21R, SDC3, UNK, GIPR, PGK2, RBM26, DUSP23, CHERP,
CD300LD, POU3F4, DMRTC2, NUP98, HECTD4, EPO, SAP130, SELENBP1, MMS19, MAP7D1, TOP1, ITSN2, GALNT4, ANKRD1, SLC9A5, CCNA2, TATDN2, ZFP36L1, PER1, GPR149, AP1S3, RAP1B, SLFNL1, SCRT2, PTPRZ1,
UBQLN4, ZNF560, CNBP, ATXN1, SPRED3, CPNE3, ZCCHC8, CIRSR, KCND3, ELP6, XRCC3, EVC2, CHRND, FAM124A, DDX6, KCTD19, FBXO46, XPR1, WASF1, DLGAP3, CTNND2, CARD6, JPH2, EYA1, MOV10,
SULT2B1, RPL14, HUS1B, ORC4, TRPM1, E2F7, REM2, MCUB, SLC39A2, BCL11A, MGMT, GPR156, HHEX, PIP4K2C, PCDHA6, SLC16A7, HOMER2, C18orf54, IRF4, BPIFB6, ZC2HC1A, NME7, C4orf17, CHRM2, LRRC26,
PIGS, MMP25, RPSA, SRD5A2, MARVELD2, EHD2, MAT2A, IBTK, GORAB, FBXL7, MFGE8, FLVCR1, SCUBE2, ATXN7L2, CYP20A1, PHIP, NR1I2, KBTBD12, SIX5, TOB2, CHRNA10, CDC42EP1, XPOT, TIMM44, HOXA5,
SRSF10, PDS5B, RAI1, ARHGAP31, NSD2, GRIK3, SNRNP200, PNPLA1, TMEM102, ULK1, VPS37D, LIN54, DUSP5, AHR, PPP1R37, CLN6, FBXL14, FGD1, ERICH1, POMT1, INAVA, TNRC6B, KRT6B, SREBF1, TMEM243,
RECQL, ZNF148, SLC31A2, DIO3, TOR2A, GGA2, ELL, ZNF319, ZNF780B, DOLPP1, GLDC, DRG1, GUCY2F, PAK6, EDN2, LIMA1, ELP5, GABRR1, PDE4DIP, GPR34, RAP1GAP2, ZDHHC8, PSPC1, CASP16P, CGAS,
SOS2, CIMIP5, NOBOX, NAIF1, CES5A, ISLR, LYPD5, ZNF646, METTL24, ZDHHC16, DYNLT1, PRR29, ANKRD6, PTPN20, FUBP3, SLC16A2, PRMT6, AADACL4, SLC16A12, TCERG1L, ACP3, ZBTB40, FITM1, EXOSC5, GCM1,
KDM5C, RBM10, MEI4, AASDHPPT, BCL6, PNN, RNF24, OR10P1, DLX2, NTRK3, TCTN2, SLC27A1, PTN, LCN6, PTEN, ZNF407, TBPL1, DNMT3B, LYG2, PEBP4, SGF29, KCNK4, OR10A2, NUP85, DLGAP2,
SLC16A8, VAMP7, ATP2B4, BPIFB4, TIPE1, RAD23B, HNRNPL, CFAP77, ATXN7, SNAI1, TRAPPC3L, LHFPL6, C3orf70, ASTE1, NPR1, RNF146, CFAP69, STARD8, GYPC, SPIDR, CEMIP2, CLEC10A, SPIC, TKTL1, RASL11B,
CBLIF, FAM135A, NPHS1, ZNF672, POLB, EIF3E, TRIML1, EGR2, CPNE8, PTPDC1, C2orf80, SH3BGRL3, PRDM16, PDSS2, YES1, PPDPF, FSTL4, NUDT7, RNASEL, SLC1A3, H4C16, ARFGAP1, CNKSR1, CD40LG, RAB3D,
LUC7L3, CHST15, MED25, FAM89A, TMA7, GPR158, DIABLO, ETFBKMT, CAMSAP2, KIAA0040, STUB1, DNASE2B, SNAPC5, DTX3, KIF6, PTPN21, CD14, STK11IP, MIDN, LRRC63, CIRBP, ZNF143, RASSF3, SASH1, PRKG1,
INS, CD164, INPP5J, ITGA6, POPDC1, TMEM52, SYT1, WDR76, CNPY1, SLC22A3, BDKRB1, ABHD16B, SPTY2D1, MAGEB1, TAF7L, PADI1, SYBU, CHST11, PUSL1, FYB1, MRPL3, NXPE4, CEP295, PCIF1, FANCB,
AIG1, DLG1, RELN, GALNT18, BRPF3, NUP54, ZC3H12A, KIF11, AMELY, ZNF558, EZH2, FXYD5, CDKN1B, HDDC3, RNF126, CATSPER1, CCNT2, SYF2, TOMM40, SPATA31G1, SFMBT1, STX2, GATA1, ECD, GNAI3,
SHANK3, OSER1

Low expression (267):
MIF BLOC1S1 FGL1 GPR108 CRAT MKI67 SPINT1 PNPO CLDN9 CIAO1 ANKMY2 HCAR1 GNPAT VWA1 TRIM42 PUM3 ETS1 FOXL1 RPP40 NUP43 ZNF565 ABHD15 RTP2 ENTREP1 CSTA
DNALI1 OR7C2 MYO1C RHBDD1 ZNF263 IL17B MPND CHLSN FZR1 ANAPC4 HCRTR1 MRPS35 GTF2B DGKQ ZNF593 TAF13 ADAMTS2 SLC35B2 INSL6 ANXA9 CA9 PGPEP1L ATP5PO PTPMT1 FBLN1
HSD11B1 YWHAQ KIF15 IKZF1 PDCL3 COMMD5 ARHGAP17 SDK1 MFSD6 ZFYVE19 FGF13 RASSF6 AAMDC STMN3 ATP5MC3 IRF9 PRORP ZNRF4 NR1D1 GAS6 GTF3C2 MRPL35 CTPS1 REC8 NFKBIE
SSR1 GPR137 RANBP6 FAM149A CMTM4 MARK4 HSPB7 CYP26A1 CTSB NTRK1 ETFA TMEM186 TMEM219 PYCR3 NDUFV2 MITD1 TSC22D4 MRPS34 EIF4A3 VPREB3 TNFRSF12A DPEP3 USP25 ALDH18A1 HOXD9
DBT ZNF346 GNG12 STMN4 DCTD PHOSPHO2 SST DDX39A EVA1B ENKD1 CYP26B1 HINFP HDAC8 SATB1 MBLAC2 MEGF11 REEP5 ANKRD33 SCNN1G FAM199X ATP5IF1 NUTF2 SLC29A1 ANKRD24 NIT2
PPFIBP2 GAS1 YWHAB MAFK PICALM FGR PLIN5 HEMK2 NDN IMPG1 CCT8L2 GBP2 RETSAT GNG3 NPBWR1 WNT2B RDH12 KLF7 YWHAZ KLC2 MED31 RABL2A SMARCA2 DPH6 RIPPLY3
POU2AF1 BMP4 CACNA2D3 COL15A1 ATL3 ENTPD6 IL33 UNC45B NR3C1 PLLP PDLIM2 TMEM50B STC2 AJUBA CYP4F22 CRLF2 HOXC9 ST8SIA4 RRP12 HAX1 MAPK10 ARHGDIG LHX1 UBXN11 DBP
SIX1 TRIM2 HNF4A APMAP TEK ZNF341 AGRP INTS9 CD1D EEF2 ABHD14B CCDC63 PVALB MTRES1 NKG7 SYCE2 RELA CHD2 KCTD10 SYT3 KCNJ16 LOC100130301 ENTPD3 SLC19A1 PTCHD3
MSMO1 NOP53 C10orf88 C4orf33 LRRC52 KCNMB2 ECEL1 ACSM2A WASHC1 HMX3 ZBTB24 CREB3L3 EIF4G3 SLC25A11 NDUFS8 ONECUT1 ACSL1 GRP AKR7A2 TRABD FH GLRA2 NDUFC2 EFEMP2 PIGY
MKLN1 ASPG APLNR TRIM28 E2F6 RAP2C ENDOD1 ZSWIM1 TMED4 GGN TEX30 HIGD1B HNF1B SEPTIN5 ASL KANK2 RAB30 YIPF3 SLC39A14 EMC4 MORC3 SPRYD4 ANKRD65 DBNL STRC
HECTD2 MAPK9 SLC35A5 NMRK2 F3 AK8 PDILT MRPS31 ZNF521 EMCN IRAK3 WFDC2 MDK IFT70A OR9A2 TRAF2 GSS
